combined oxidative phosphorylation deficiency 53
Rattus norvegicus, Rat Genome Database disease ontology annotations

A combined oxidative phosphorylation deficiency characterized by congenital-to-infantile onset, hypomyelination, microcephaly, liver dysfunction, and recurrent autoinflammation that has material basis in homozygous mutation in the C2ORF69 gene on chromosome 2q33.

Identifier: DOID:0070426
Synonyms: COXPD53; Elbracht-Isikay syndrome; global developmental delay, progressive microcephaly, structural brain abnormalities, and autoinflammation
Parent terms: is a autosomal recessive disease; is a combined oxidative phosphorylation deficiency
Evidence codes: ISO sequence orthology

Genes annotated directly (1):
- C9h2orf69 (similar to human chromosome 2 open reading frame 69): ISO from OMIM; ISO from ClinVar PMID:25741868
